Disease: Hereditary arginine vasopressin deficiency
Species: Homo sapiens
Database: Orphanet rare diseases and associated genes
Description: Hereditary central diabetes insipidus is a rare genetic subtype of central diabetes insipidus (CDI) characterized by polyuria and polydipsia due to a deficiency in vasopressin (AVP) synthesis.
Identifier: ORPHA:30925
Parent terms: is a Pituitary deficiency; is a Arginine vasopressin deficiency

Associated genes (1):
- AVP (arginine vasopressin): disease-causing germline mutation(s) (loss of function), PMID:14673472
